Transcription factor: MKX (mohawk homeobox)
Species: Homo sapiens
Database: DoRothEA, low-confidence levels D and E
Confidence scale: A (highest, curated) to E (lowest, predicted from motifs or co-expression)

Confidence E, positive mode of regulation (196):
ANGPTL5, MRAS, PRKAR1A, ACSS3, TCF7L2, FERMT2, KCNMA1, SLC16A2, CD302, COCH, MAGI2, SLC2A10, SKAP2, CHODL, RYR2, EHD2, PRRX1, NIBAN1, PTGIS, PHGDH, NALCN, CASQ2, BMPR1A, CAV2, XG,
MYOC, MYH11, TLCD4, TMEM35A, CPED1, MGP, ECM2, SFRP2, TBL1X, BTC, HSPB6, LRRN4CL, CRIM1, ODAD2, PCOLCE2, ITGA1, ARNT2, MSRB3, RBPMS2, PLN, TTLL7, TRABD2B, FGF7, ITGBL1, GLIPR1,
PCYT1B, XPOT, COL12A1, RBMS3, LURAP1L, HTR2A, NUDT4, CACNA1C, ARB2A, TSHZ3, POPDC1, FBLN1, LPP, SORBS1, MPDZ, KANK2, LTBP1, AEBP1, FHOD3, PLS3, EIF4E3, NOX4, CREG1, RNF180, FBP1,
GPC4, PRUNE2, COMP, ADGRL3, RAB31, MAP1A, CDC42BPA, NTRK2, FMOD, COL8A1, ADCY5, SPOCK1, AOC3, GLRB, PTPRQ, MAP7D3, TIMP2, SULF1, NKD1, SBSPON, TBX18, MCAM, MYH10, DACT3, CTDSPL,
OR51E2, SPIN1, TSHZ1, ANGPT1, EIF5A2, MEOX2, PKD2, FAT4, PRDM6, CLU, SYNPO2, SYDE1, FNBP1, ASPN, GPR135, NTRK3, LCA5, SMIM10, MYO1D, CRISPLD1, TMOD1, TMEM200A, C12orf75, PPP3CB, CYBRD1,
RBPMS, PAPPA2, LEFTY2, CEBPG, RWDD1, RSPO1, MAP1B, ASNS, GATA6, SEMA3D, SCRG1, MXRA7, FHL5, CFL2, FBXL2, MAP9, DNAJC6, BMPR1B, MYLK, IRAG1, RASSF8, INHBA, PDE1A, MBNL2, CYP2U1,
CACNB2, JAZF1, RAB23, PRKD1, KIF13A, FGF2, DDR2, DOCK11, RGS7BP, CRTAP, DMD, CHRDL1, LIX1L, SPART, STBD1, EDIL3, NXPH3, AMIGO2, SOBP, ACADL, ID4, SETBP1, CALD1, PTPN14, PDE3A,
SEMA3E, PARD3B, NEGR1, ATL3, PIP4P2, MARS1, WSCD2, ANTXR1, PNMA1, FZD3, RSPO2, GLS, CABCOCO1, AARS1, LMOD1, CAP2, CNRIP1, ACTN1, KATNAL1, CEP112, CCDC3
